metathoracic leg
Drosophila melanogaster, Alliance of Genome Resources curated wild-type expression

Leg of the metathoracic segment.

Identifier: FBbt:00004707
Synonyms: hindleg; T3 leg; third leg
Parent terms: is a leg; is a ventral ectoderm derivative; part of adult metathoracic segment
Child terms with annotated genes: metathoracic leg sensillum (6); metathoracic tibia (3); metathoracic femur (6); metathoracic coxa-trochanter joint (1); metathoracic tarsus (24); metathoracic leg hair plate (1)

Genes expressed here (8):
- Gr66a (Gustatory receptor 66a): (adult stage, in situ reporter) PMID:15202999
- Gr28b (Gustatory receptor 28b): (adult stage, in situ reporter) PMID:15202999
- CheB38c (Chemosensory protein B 38c): (adult stage, RT-PCR) PMID:18952610
- Gr22e (Gustatory receptor 22e): (adult stage, in situ reporter) PMID:15202999
- dsx (doublesex): (adult stage, in situ reporter) PMID:24991959
- Gr5a (Gustatory receptor 5a): (adult stage, in situ reporter) PMID:15202999
- Gr32a (Gustatory receptor 32a): (adult stage, in situ reporter) PMID:15202999
- Gr68a (Gustatory receptor 68a): (adult stage, in situ reporter) PMID:18802468

Further genes annotated to more specific terms (28):
Gr89a, Ir56d, Ir47a, Gr43a, Desi, cato, smid, Ir20a, Gr33a, Ir56b, NaCP60E, Gr36a, Gr61a, Gr64f, Tmc, Obp57e, Ir56a, Ir76b, sens, ap, Gr64e, Gr39a, Gr64c, Gr58c, ato,
Ir62a, grn, Ir52a
